Organism: Gallus gallus
Source: Gene Ontology annotations
Aspect: biological process
Evidence codes: IEA electronic annotation

Genes annotated directly (1):
- AP4B1 (adaptor related protein complex 4 beta 1 subunit): involved in, IEA

GO term: protein localization to somatodendritic compartment
A process in which a protein is transported to or maintained in a location within the somatodendritic compartment.
Identifier: GO:0061938
Synonyms: somatodendritic protein localization
Parent terms: is a intracellular protein localization
